# HP_FACIAL_HYPERTRICHOSIS

Organism: Homo sapiens
Source: MSigDB 2026.2.Hs, Human Phenotype Ontology

Facial hypertrichosis. Excessive, increased hair growth located in the facial region. []

Members (230):
ABCA5, ACTB, ADAMTS3, ADAT3, AFF3, AFF4, AHDC1, AIP, ALG9, AMMECR1, ANKRD11, ARID1B, ARID2, ARL3, ARX, ASH1L, ASXL1, ASXL2, ASXL3, ATP6V1B2, B3GLCT, BCAS3, BICRA, BMP2, BORCS8,
BPTF, BRD4, CACHD1, CASP2, CCDC47, CDC42, CDC42BPB, CDH11, CDH2, CDK10, CDKL5, CDON, CERT1, CHD5, CHMP1A, CHRNA7, CHSY1, CLCN3, CLP1, CNTNAP2, COX5A, CREBBP, CSNK2A1, CTCF, CUL4B,
CWF19L1, DDB1, DHX30, DOCK7, DOT1L, DYM, EBF3, EDN3, EDNRB, EHMT1, EIF4A2, ELFN1, EMC10, EMILIN1, EP300, ERLIN2, ESAM, FBXL4, FBXO28, FBXO31, FEM1B, FGF3, FGFR1, FHL1, FLNA,
FRA10AC1, FREM1, GABRA3, GATA1, GJA5, GJA8, GNB2, GNE, GNS, GPR101, GTF3C3, HDAC8, HEATR3, HECTD4, HGSNAT, HID1, HIVEP2, HMGA2, HNRNPU, HSPA9, IGF1R, IL1RAPL1, INSR, JARID2, JKAMP,
KATNB1, KCNH1, KCNK4, KCNMA1, KCNN3, KDM1A, KDM2B, KDM4B, KDM6B, KICS2, KIF26A, KIFBP, KIT, KLF13, KMT2A, KNL1, LEMD3, MAB21L1, MAP1B, MAPRE2, MARK2, MASP1, MAU2, MBD5, MED13,
MED16, MED27, MITF, NAGLU, NANS, NDST1, NECTIN1, NFIX, NIPBL, NKX6-2, NMNAT1, NOTCH2, NOTCH3, NSUN2, NUDT2, OGT, PACS1, PACS2, PAN2, PAX3, PCDHGC4, PHF8, PHIP, PIGN, PLCB4,
PLOD1, POLR3A, PPFIA3, PPP1R15B, PRKG2, PRR12, PSMC3, PSMD12, PTBP1, PTCH1, RAB34, RAB3GAP1, RAC1, RAD21, RAI1, RPS23, RUSC2, SCN4A, SETBP1, SETD5, SGSH, SLC1A4, SLC25A24, SLC32A1, SLC4A10,
SMARCA2, SMC1A, SMC3, SMCHD1, SMS, SNAI2, SNX14, SOX10, SPEN, SPOP, SPTBN1, STAG1, TAF1, TAF4, TAF6, TALDO1, TASP1, TBCD, TBCK, TFE3, TMCO1, TMEM147, TMEM94, TOE1, TRAPPC10,
TRAPPC9, TRIM8, TRIO, TRMT1, TRMT10A, TTI2, TUBGCP2, UBAP2L, UBE2A, UBR5, UFC1, UGDH, UGP2, UQCC2, UROD, UROS, VPS33A, WAC, WARS1, WDR83OS, WNT4, XYLT1, ZBTB20, ZFX, ZIC2,
ZMYND11, ZNF292, ZNF407, ZNF699, ZNF711

Exact source: HP:0002219
